# GOA (AT1G31140) (part 4 of 4)

Organism: Arabidopsis thaliana
Source: AGRIS AtRegNet

DAP-seq targets, PMID 27203113, continued:
ATR2, ATRER1A, ATRPAC42, ATRX, ATRZ-1A, ATS, ATS2, ATS3, ATSBT5.2, ATSDI1, AtSec20, ATSMC2, ATSPS4F, ATSUV3, ATTPPA, ATTPS6, ATU2AF65A, ATX1, ATXR2, ATXRCC1, AUD1, AUF1, AUF2, AUG1, AUG4,
AUG6, AUL1, AUX1, AVP1, AXL, AXR1, AXR4, AXS2, AZG2, AZI1, B ALPHA, B160, BAG3, BAG4, BAG5, BAM1, BAM2, BAM3, BAM4, BAP1, BARD1, BAS, BASL, BAT1, BBM,
BBX12, BBX13, BBX15, BBX21, bbx23, BBX28, BBX31, BBX8, BBX9, BCA3, BCA5, BCA6, BCAT3, BCAT4, BCB, BEE1, BEE2, BEE3, BEH1, BEH3, BEN1, BES1, BET9, BETA-OHASE 2, BETA-TIP,
BG3, BGAL1, BGAL10, BGAL11, BGAL12, BGAL14, BGAL17, BGAL2, BGAL3, BGAL4, BGAL5, BGAL9, BGL2, BGLU11, BGLU16, BGLU17, BGLU18, BGLU21, BGLU24, BGLU27, BGLU28, BGLU29, BGLU32, BGLU36, BGLU40,
BGLU42, BGLU44, BGLU45, BGLU5, BGLU6, BGLU7, BGLU8, BGLU9, bHLH071, bHLH093, bHLH104, bHLH121, bHLH34, bHLH38, bHLH39, BHLH92, BIG, BIGYIN, BIK1, BIM1, BIM3, BIO1, BIP3, BKI1, BLH1,
BLH11, BLH2, BLH5, BLH8, BLOS1, BME3, BMY3, BNQ2, BNQ3, BOA, BOB1, BON1, BON2, BON3, BOP1, BOP2, BOR1, BOR5, BPA1, BPC4, BPC5, BPEp, BPM4, BPM5, BR6OX2,
BRC1, BRG1, BRG2, BRG3, BRH1, BRI1, BRIZ1, BRIZ2, BRK1, BRL2, BRM, BRS1, BRX-LIKE3, BS1, BSH, BSK1, BSK2, BSK3, BSL3, BSM, BST1, BT2, BT4, BT5, BTI2,
BTS, BUD2, BUG22, BXL3, bZIP, bZIP23, BZIP27, bZIP3, bZIP44, bZIP52, bZIP58, bZIP6, BZIP61, bZIP68, bZIP70, bZIP75, BZO1, BZO2H1, BZO2H3, BZR1, BZS1, c-NAD-MDH3, C/VIF2, C4H, CA1,
CA2, CAB1, CAD3, CAF1, CAK4, CALS1, CALS5, CalS7, CAM1, CAMBP25, Cand1, Cand3, CAO, CARA, CARAB-AK-LYS, CARB, CAS1, CASP2, CASP5, CAT1, CAT2, CAT3, CAT4, CAX2, CAX3,
CAX6, CAX7, CAX9, CB5-E, CBF1, CBF2, CBL, CBL2, CBL5, CBP20, CBP60G, CBSX3, CBSX6, CCA1, CCB1, CCB4, CCD1, CCD8, CCH, CCL, CCMH, CCR1, CCR3, CCS52A2, CCT,
CCT2, CDC20.2, CDC20.4, cdc2cAt, CDF3, CDG1, CDKB1;1, CDKD1;3, CDL1, CDPK1, CDPK19, CDPK6, CDS1, CDT1, CDT1B, CEF, CEG, CEJ1, CEL2, CEN2, CENP-C, CEP2, CEP3, CER10, CER2,
CER3, CER4, CES, CESA1, CESA10, CESA2, CESA4, CESA5, CESA6, CESA9, CEST, CF9, CFIM-25, CFM3A, CGLD27, CHAL, CHB3, CHIA, ChiC, CHL-CPN10, CHLI1, CHLI2, CHLM, CHR1, CHR17,
CHR18, CHR23, chr31, CHR34, CHR38, CHX11, CHX12, CHX17, CHX19, CHX2, CHX21, CHX23, CHX24, chx28, CHX4, CHX6A, CHX6B, CHY1, CIA2, CIB1, CIB22, CIB5, cICDH, CID10, CID12,
CID3, CID8, CIL, CIP1, CIP4.1, CIP7, CIP8, CIPK1, CIPK12, CIPK13, CIPK15, CIPK17, CIPK19, CIPK20, CIPK21, CIPK25, CIPK26, CIPK5, CIPK7, CIPK9, CJD1, CK1, CKA2, CKB1, CKB3,
CKI1, ckl10, CKL2, ckl3, ckl4, CKX1, CKX5, CKX7, CLASP, CLC-B, CLC-C, CLC-E, CLC-F, CLE1, CLE10, CLE12, CLE18, CLE19, CLE20, CLE22, CLE25, CLE26, CLE27, CLE4, CLE42,
CLE43, CLE44, CLE45, CLE5, CLE9, CLF, CLH2, CLL1, CLPB2, CLPB3, CLPP4, CLPR1, CLPS3, CLS, CLT2, CLUB, CLV1, CLV3, CM1, CM2, CM3, CML11, CML23, CMT1, CMT3,
CNBT1, CNGC10, CNGC14, CNGC15, CNGC18, CNGC3, CNGC4, CNGC5, CNI1, CNX1, COAD, COB, COBL10, COBL11, COBL7, COBL8, COG0212, COI1, COL5, COL9, COPT6, COQ3, COR15B, COR314-TM2, CORI3,
COX17, COX19-1, COX19-2, CP31B, CPB, CPD, CPFTSY, cpHsc70-1, CPI1, CPK1, CPK13, CPK15, CPK16, CPK17, CPK19, CPK20, CPK23, CPK26, CPK29, CPK30, CPK32, CPK33, CPK5, CPL2, CPL3,
CPN20, CPSF160, CPSF73-II, CPT, cPT1, cPT5, cPT6, CPUORF47, CPUORF7, CRC, CRCK3, CRF1, CRF10, CRF11, CRF3, CRF4, CRF8, CRK, CRK10, CRK12, CRK14, CRK2, CRK23, CRK3, CRK30,
CRK33, CRK34, CRK36, CRK39, CRK41, CRK5, CRK7, CRL, CRL1, CRLK1, CRLK2, CRR1, CRR21, CRR4, CRSH, CRT1a, CRT3, CRU2, CRY1, CRY2, CS26, CSA1, CSD1, CSD3, CSDP1,
CSI1, CSLA02, CSLA11, CSLB01, CSLC12, CSLC6, CSLD2, CSLD4, CSLD6, CSN5A, CSN5B, CSR1, CSTF64, CSTF77, CSY2, CSY3, CTEXP, CTF7, CUC3, CUE1, CUL2, CUL3B, CUTA, CVL1, CVP2,
CW9, CWINV5, cwINV6, CWLP, CXE12, CXE5, CYC3B, CYCA1;2, CYCA2;1, CYCA2;3, CYCA2;4, CYCB1;4, CYCB2;1, CYCB2;2, CYCB2;4, CYCB3;1, CYCD1;1, CYCD3;2, CYCD4;1, CYCD5;1, CYCD6;1, CYCJ18, cycp3;1, CYCT1;2, CYCT1;3,
CYP38, CYP59, CYP702A1, CYP702A4P, CYP702A5, CYP702A7P, CYP703A2, CYP704A1, CYP704A2, CYP705A1, CYP705A13, CYP705A16, CYP705A18, CYP705A2, CYP705A24, CYP705A28, CYP705A3, CYP705A33, CYP705A5, CYP706A1, CYP706A3, CYP706A4, CYP706A5, CYP706A6, CYP707A1,
CYP707A2, CYP707A3, CYP707A4, CYP708A2, CYP709B2, CYP710A2, CYP710A3, CYP710A4, CYP716A2, CYP718, CYP71A13, CYP71A15, CYP71A16, CYP71A19, CYP71A20, CYP71A24, CYP71A25, CYP71B11, CYP71B13, CYP71B14, CYP71B2, CYP71B21, CYP71B22, CYP71B23, CYP71B27,
CYP71B29, CYP71B32, CYP71B33, CYP71B37, CYP71B4, CYP71B5, CYP71B6, CYP71B7, CYP721A1, CYP722A1, CYP724A1, CYP72A7, CYP72A9, CYP735A2, CYP76C2, CYP76C4, CYP76C5, CYP76C6, CYP76G1, CYP77A4, CYP77A9, CYP78A5, CYP78A8, CYP78A9, CYP79A2,
CYP79B3, CYP79F1, CYP79F2, CYP81D1, CYP81D11, CYP81D5, CYP81D6, CYP81F3, CYP81F4, CYP81K1, CYP83A1, CYP86A1, CYP86A2, CYP86A7, CYP88A3, CYP89A2, CYP89A3, CYP90D1, CYP94C1, CYP94D1, CYP94D2, CYP96A1, CYP96A3, CYP96A4, CYP96A8,
CYP97B3, CYP98A3, CYTC-2, CYTC6A, D-CDES, D27, D6PK, D6PKL1, DAD1, DAF1, DAG1, DAL1, DAR2, DAZ2, DCL1, DCL2, DCL3, DCL4, DCP5, DCP5-L, DD46, DEAR2, DEAR3, DEG11, DEG13,
DEG15, DEG3, DEG4, DEG7, DEK1, DEL1, DEL2, DEL3, DELTA-TIP, DES-1-LIKE, DET1, DET2, DFB, DFC, DFD, DFL1, DFL2, DFR, DG1, DGAT2, DGD1, DGD2, DGL, DGL1, DGR2,
DI21, DIM1A, DIM1B, DIN10, DIN11, DIN9, DIR1, DIR6, DIS2, DiT2.2, DJ1B, DJ1C, DL1C, DL3, DLAH, DME, DML1, DML3, DMP1, DMP2, DMR6, DMS3, DND1, DOF2, DOF2.4,
DOG1, DOR, DOX1, DPA4, DPB, DPD1, DPE2, DPMS3, DRB2, DREB1A, DREB26, DRIP2, DRM3, DRP4B, DRP4D, DRT101, DRT112, DSEL, DSPTP1, DSS1(I), DSS1(V), DTX35, DUF2, DUF8, DUO1,
DUT1, DWA2, DWF1, DWF4, DWF5, DXPS3, DYL1, DYT1, E1 ALPHA, EARLI1, EBF2, EBS, EBS3, EBS5, ECA2, ECB2, ECHID, ECT3, ECT5, ECT6, ECT7, ECT8, ECT9, EDA10, EDA12,
EDA14, EDA16, EDA18, EDA2, EDA25, EDA31, EDA39, EDA6, EDA7, EDM2, EDR1, EDS5, eEF-1Bb1, EER4, EFE, EFR, EFS, EGY2, EHD1, EHD2, EICBP.B, EIF2, EIF2 GAMMA, EIF3A, EIF3E,
EIF4A-2, EIF4B2, EIF4G, eIF6A, eIF6B, EIL2, EIL3, EIN2, EIN3, EIN4, EIR1, ELC, ELC-Like, ELF3, ELF4-L1, ELF4-L3, ELF4-L4, ELF5, ELF5A-1, ELF7, ELIP1, ELO3, ELP, ELP6, EM1,
emb1027, emb1067, EMB1075, EMB1135, emb1138, emb1211, EMB1241, EMB1270, EMB1290, emb1441, EMB1444, emb1513, emb1796, EMB1895, emb1967, EMB2001, emb2170, emb2191, emb2204, EMB2247, EMB2296, EMB2369, emb2394, emb2410, emb2411,
EMB2453, EMB25, EMB2656, EMB2719, EMB2730, emb2737, emb2739, EMB2743, EMB2744, emb2746, EMB2752, EMB2753, EMB2754, EMB2758, EMB2759, EMB2762, EMB2765, EMB2768, EMB2770, EMB2771, EMB2773, EMB2775, EMB2785, EMB2795, EMB2804,
EMB2813, EMB2816, EMB3006, EMB3010, EMB3108, EMB3114, EMB3127, EMB3131, EMB3141, EMB3142, EMB3147, EMB506, EMB975, EME1A, EMF2, EML3, EMS1, ENDO2, ENDO4, ENGase85A, ENGase85B, ENOC, ENODL1, ENODL11, ENODL12,
ENODL13, ENODL14, ENODL16, ENODL20, ENODL22, ENODL8, ENP, ENT6, EOL2, EPC1, EPF2, EPR1, ER-ANT1, ERD1, ERD15, ERD2, ERD4, ERD5, ERD6, ERD9, ERDL6, ERF-1, ERF1, ERF11, ERF13,
ERF14, ERF15, ERF3, ERF38, ERF4, ERF7, ERF71, ERF8, ERG28, ERH3, ERMO2, ERO1, ERO2, ESC, ESE3, ESK1, ESM1, ESP, ESP3, ESP4, ESR1, ET2, ETFQO, ETT, EX2,
EXGT-A3, EXL3, EXL4, EXL7, EXLB1, EXO70A1, EXO70D2, EXO70E1, EXO70G1, EXO70H5, EXO70H7, EXO70H8, EXP3, EXPA1, EXPA13, EXPA14, EXPA15, EXPA16, EXPA17, EXPA19, EXPA23, EXPA25, EXPA4, EXPB1, EXPB4,
EXT-like, EXT13, EXT3, EYA, EYE, F8H, FAAH, FAB1A, FAB1C, FAB1D, FAC1, FAD2, FAD3, FAD5, FAD6, FAD7, FAF1, FAF3, FAF4, FANCM, FAO3, FAP3, FAR1, FAR4, FAR5,
FAR8, FAS4, FBA4, FBA6, FBA8, FBH2, FBH3, FBH4, FBR12, FBS1, FBS2, FBW2, FC1, FC2, FCA, FCLY, FD, FEI1, FER, FER1, FER4, Fes1B, Fes1C, FEY, FEZ,
FH3, FHA2, FHIT, FHL, FHY1, FHY3, FIB4, FIE, FIM1, FIM5, FIP2, FIP37, FIS1B, FKBP53, FKGP, FLA1, FLA11, FLA15, FLA2, FLA20, FLA5, FLD, FLP, FLS2, FLS3,
FMO GS-OX1, FMO GS-OX2, FMO GS-OX5, FNR2, FOA1, FOLB3, FOLK, FP3, FP6, FPA, FRA3, FRA8, FRB1, FRI, FRK1, FRL2, FRO1, FRO4, FRO8, FRS11, FRS12, FRS7, FRS8, FRS9, FRUCT5,
FT, FTA, FTRA2, ftsh3, ftsh7, ftsh9, FTSZ1-1, FU, FUM1, FUR1, FUS3, FUS5, FUS6, FUT10, FUT12, FUT13, FUT4, FVE, FWA, FXG1, FYPP1, FZR2, G-TMT, G2484-1, G4,
G6PD3, G6PD6, GA1, GA20OX1, GA20OX3, GA20OX4, GA20OX5, GA2OX2, GA2OX7, GA2OX8, GA3, GA3OX1, GA3OX2, GA3OX4, GAD, GAE6, GAI, GalAK, GALK, GALS1, GALS2, GAMMA-TIP, GAMMA-VPE, GAPA, GAPCP-1,
GAPCP-2, GAS41, GASA1, GASA2, GASA3, GASA4, GASA6, GATA1, GATA10, GATA11, GATA12, GATA13, GATA14, GATA15, GATA16, GATA19, GATA20, GATA29, GATA3, GATA4, GATA5, GATA6, GATA9, GATL10, GATL2,
GATL3, GATL4, GATL5, GATL7, GAUT1, GAUT10, GAUT11, GAUT12, GAUT15, GAUT9, GB1, GBF3, GBF6, GBSS1, GC1, GC2, GC5, GCN2, GCP4, GCT, GDH1, GDH2, GDH3, GDPD3, GDPD4,
GDU5, GDU7, GER3, GEX1, GEX2, GF14 PHI, GGPS6, GGR, GGT4, GH3.1, GH3.17, GH3.3, GH3.9, GH9B13, GH9B16, GH9B5, GH9B8, GH9C1, GH9C2, GHS1, GID1A, GID1C, GIL1, GIP1, GIP2,
GIS, GL22, GlcNAc1pUT1, GLDP1, GLIP2, GLK2, GLN1;4, GLP6, GLP8, GLP9, GLR1.3, GLR2.1, GLR2.3, GLR2.4, GLR2.6, GLR2.7, GLR2.8, GLR2.9, GLR3.4, GLR3.5, GLR5, GLT1, GLYR1, GME, GMI1,
GMII, GNA1, GNC, GNL1, GNL2, GolS1, GolS4, GolS5, GONST3, GOS12, GPAT1, GPAT3, GPAT4, GPAT5, GPAT7, GPAT9, GPDHC1, GPK1, GPP1, GPT2, GPX1, GPX2, GPX3, GPX6, GR-RBP6,
GR1, GRF1, GRF10, GRF11, GRF2, GRF4, GRF5, GRF6, GRF8, GRF9, GRIK1, GRP-3, GRP19, GRP2, GRP2B, GRP3S, GRP5, GRP7, GRV2, GRX480, GRXS13, GS2, GSK1, GSL03, GSL05,
GSL12, GSNAP, GSO1, GSR2, GSTF4, GSTU12, GSTU20, GSTU21, GSTU23, GSTU25, GSTU26, GSTZ2, GT13, GT2, GTE7, GTF2H2, GTG2, GTL1, GTR2, GulLO6, GUN1, GUS2, GUS3, GUT15, GXM3,
GYRB3, HA1, HA11, HA2, HA3, HA4, HA8, HA9, HAB2, HAC1, HAC12, HAC5, HAE, HAF01, HAF2, HAL3A, HAM1, HAM3, HAM4, HAOX1, HAOX2, HAP8, Haspin, HAT22, HAT3.1,
HAT9, HB-1, HB-12, HB-2, HB-3, HB-7, HB17, HB21, HB22, HB23, HB24, HB25, HB27, HB30, HB31, HB34, HB40, HB5, HB52, HB53, HB6, HBP1, HBT, HCA2, HCAR,
HCC1, HCF101, HCF106, HCF136, HCF152, HCF164, HCF173, HCS1, HDA08, HDA9, HDG10, HDG11, HDG2, HDG3, HDS, HDT4, HEB2, HEC1, HEC3, HEMA3, HEME1, HEMG2, HEN1, HERK1, HERK2,
HGL1, HIK, HIPL2, HIPP21, HISN5B, HIT1, HK1, HKL1, HKL3, HKT1, HLS1, HMA4, HMG, HMG1, HMG2, HMGA, HMGB3, HMGB6, HMT-1, HMT3, HOG1, HOL2, Hop3, HOS3-1, HOT5,
HP6, HPY2, HR1, HRB1, Hrd1B, HS1, HSC70-1, HSD3, HSD6, HSF A4A, HSF3, HSF4, HSFA1E, HSFA2, HSFA6A, HSFA7A, HSFB4, HSFC1, HSI2, HSL1, HSL2, HSP18.2, HSP60-2, HSP60-3A, Hsp70-2,
HST, HTA12, HTA2, HTA4, HTA8, HTB9, HUA2, HUB1, HVA22A, HVA22B, HVA22D, HVA22F, HVA22J, HWS, HXK1, HXK2, HXK3, HY2, HYD1, HYL1, HYP1, IAA1, IAA11, IAA13, IAA14,
IAA18, IAA19, IAA2, IAA28, IAA31, IAA6, IAA7, IAA9, IAMT1, IAR1, IAR4, IBH1, IBM1, IBR3, IBR5, IBS1, ICDH, ICK3, ICK5, ICL, ICR1, IDA, IDD1, IDD12, IDD14,
IDD2, IDD4, IDD5, IDD7, IDH-VI, IDH2, IDL1, IDL2, IDL3, IDL4, IDL5, IDN2, IGMT2, IKU2, ILA, ILL1, ILL3, ILL5, ILL6, ILP1, ILR1, ILR3, IM, IMD1, IMD2,
IMPA-1, IMPA-7, IMPA-8, IMS2, ING1, ING2, INO, INO80, INT1, INT2, INT3, INT4, INV-E, INVH, IP5PII, iPGAM1, iPGAM2, IPK1, IPK2a, IPMI2, IPP2, IPT1, IPT3, IPT8, IQD11,
IQD13, iqd15, IQD16, IQD19, IQD22, IQD24, IQD25, IQD26, IQD27, IQD3, iqd32, Iqd4, IQD5, IQD7, IREG1, IRX14, IRX14-L, IRX3, IRX9-L, ISA3, ITPK4, IWS1, J8, JAG, JAL31,
JAZ12, JAZ4, JAZ7, JLO, JMJ14, JMJ18, JMT, KAC2, KAN, KAN2, KAO2, KAPP, KAT2, KAT3, KCR1, KCR2, KCS10, KCS13, KCS2, KCS4, KCS6, KCS8, KCS9, KDR, KDTA,
KEA3, KEA4, KEA5, KEA6, KEG, KELP, KEU, KICP-02, KIN10, KIN11, KIN2, Kin3, KINESIN-13A, KIPK, KLCR3, KMS1, KNAT1, KNAT2, KNAT6, KNATM, KNU, KPL, KRP2, KRP6, KT1,
KT2, KT2/3, KT5, KU80, KUP10, KUP11, KUP3, KUP6, KUP9, La2, LAC10, LAC11, LAC14, LAC16, LAC17, LAC3, LAC7, LAC8, LACS1, LACS2, LACS3, LACS4, LACS6, LACS7, LACS8,
LAG13, LAP3, LARP6a, LARP6c, LAS1, LATE, LAX1, LAX3, LAZ1, LBA1, LBD11, LBD14, LBD15, LBD18, LBD2, LBD25, LBD31, LBD33, LBD35, LBD37, LBD38, LBD39, LBD4, LBD40, LBD42,
LBD7, LBD8, LBO1, LCBK1, LCBK2, LCR, LCR10, LCR12, LCR15, LCR2, LCR24, LCR29, LCR30, LCR31, LCR35, LCR37, LCR38, LCR39, LCR4, LCR40, LCR42, LCR43, LCR46, LCR47, LCR48,
LCR55, LCR57, LCR59, LCR61, LCR64, LCR67, LCR68, LCR7, LCR73, LCR82, LCV1, LCV2, LD, LDA, LDL1, LDL2, LEA, LEC2, LEJ2, LETM1, LFR, LGO, LGT5, LGT9, LHCB3,
LHCB4.3, LHT2, LHT7, LHY, LIG1, LIN2, LINC1, LINC4, LIP1, LIS, LNO1, LOB, LOG1, LOG2, LOG6, LOG8, LOG9, LOH2, LOI1, LOL1, LON2, LOS2, LOV1, LOX1, LOX4,
LOX5, LOX6, LPAT4, LPAT5, LPD1, LPLAT1, LPLAT2, LPP4, LPPepsilon2, LPR1, LpxB, LpxK, LQY1, LRB1, LRB3, LRE, LrgB, LRL1, LRL2, LRR XI-23, LSH1, LSH2, LSH3, LSH4, LSH5,
LSH6, LSH9, LSM1A, LSM1B, LSM3A, LSM6A, LSMT-L, LST8-1, LST8-2, LSU3, LSU4, LTA3, LTI65, LTL1, LTP, LTP12, LTP6, LTPG2, LUG, LUH, LUL2, LUL4, LUP5, LURE1.2, LURE1.3,
LURP1, LUT2, LYK3, LYM1, LYM2, LZF1, M17, MAA3, MAB1, MAC3B, MAF1, MAF3, MAG1, MAG2, MAK10, MAKR1, MAKR2, MAM1, MAMI, MAML-4, MAP18, MAP1D, MAP3KA, MAP65-1, MAP65-4,
MAP65-5, MAP65-7, MAP65-8, MAP70-1, MAP70-5, MAPKKK13, MAPKKK14, MAPKKK16, MAPKKK18, MAPKKK19, MAPKKK20, MAPKKK5, MAPKKK6, MAPKKK7, MAX2, MBD1, MBD12, MBD13, MBD9, MBP1, MBR2, MCA1, MCCA, MCCB, MCD1,
MCM2, MCM4, MCM5, MCT1, MDAR4, MDP40, MEE12, MEE18, MEE21, MEE22, MEE23, MEE26, MEE29, MEE3, MEE32, MEE44, MEE51, MEE55, MEE57, MEE59, MEE62, MEE65, MEF18, MEF19, MEF20,
MEF22, MEF29, MEF3, MEF7, MEI1, MEKK1, MEMB12, MENG, MES1, MES11, MES15, MES19, MES3, MES4, MES7, MES9, MET1, MET18, MFDX1, MGD2, MGE1, MGH3, MGP, MGP1, MGP3,
MGT10, MHK, MIA40, MIF3, Mik, MIM, MIOX2, MIOX4, MIPS3, MIR156a, MIR156c, MIR156d, MIR156e, MIR157a, MIR157c, MIR160a, MIR164b, MIR164c, MIR167a, MIR168a, MIR168b, MIR169b, MIR169j, MIR169k, MIR169l,
MIR169n, MIR171b, MIR172d, MIR173, MIR319a, MIR319b, MIR319c, MIR390a, MIR390b, MIR393a, MIR393b, MIR394a, MIR395b, MIR395f, MIR396b, MIR399c, MIR399f, MIR403, MIR405a, MIR405d, MIR414, MIR417, MIR447a, MIR447c, MIR771,
MIR778, MIR779, MIR825, MIR830, MIR833a, MIR834, MIR844, MIR848, MIR858a, MIR860, MIR862, MIR863, MIR865, MIRO2, MIRO3, MIS12, MIZ1, MKK10, MKK3, MKK4, MKK5, MKK6, MKK7, MKK9, MKP1,
MKS1, ML1, ML5, MLH3, MLO10, MLO11, MLO12, MLO3, MLO4, MLO6, MLO8, MLP-300B, MLP28, MLP31, MMH-1, MMT, MMZ1, MMZ2, MNS1, MNS3, MOL1, MOM, MOR1, MOS14, MOS6,
MOT1, MP, MPB2C, MPK1, MPK11, MPK15, MPK16, MPK17, MPK18, MPK19, MPK20, MPK7, MPK9, MPL1, MPPalpha, MRH2, MRH6, MRL1, MRL7, MRN1, MRPL11, MRU1, MS1, MSBP1, mSFC1,
MSH1, MSH4, MSH6, MSH7, MSL2, MSL3, MSL5, MSL6, MSL9, MSR1, MSRB2, MSRB3, MSRB5, MSRB6, MSRB8, MSRB9, MSS3, MT1C, MTA, MTACP-1, mtHsc70-1, mtLPD1, MTM1, MTM2, MTN1,
MTO1, MTO2, MTR4, MUB1, MUB2, MUB4, MUB6, MUG3, MUG4, MUG6, MUG8, MUM2, MUM4, MUR4, MUTE, MYA1, MYA2, MYB0, MYB1, MYB102, MYB104, MYB105, MYB106, MYB108, MYB110,
MYB111, MYB112, MYB114, MYB115, MYB116, MYB119, MYB12, MYB121, MYB122, MYB13, MYB14, MYB15, MYB16, MYB17, MYB19, MYB2, MYB20, MYB23, MYB25, MYB27, MYB28, MYB30, MYB305, MYB32, MYB33,
MYB34, MYB36, MYB37, MYB3R-4, MYB3R-5, MYB40, MYB42, MYB43, MYB45, MYB47, MYB52, MYB53, MYB55, MYB56, MYB57, MYB59, MYB60, MYB61, MYB62, MYB64, MYB65, MYB68, MYB73, MYB78, MYB86,
MYB87, MYB9, MYB90, MYB92, MYB94, MYB95, MYB96, MYB97, MYB99, MYBC1, MYBL2, MYBR1, MYC2, MYC4, NAC004, NAC005, NAC007, NAC010, NAC012, NAC016, NAC023, NAC025, NAC038, NAC046, NAC048,
NAC049, NAC057, NAC058, NAC061, NAC062, NAC063, NAC066, NAC067, NAC070, NAC073, NAC074, NAC075, NAC080, NAC090, NAC095, NAC096, NAC100, NAC102, NAC103, NAC105, NAC2, NAC3, NAD-ME1, NAD-ME2, NADK2,
NAGS1, NAK, NAKR1, NAKR2, NAKR3, NAM, NAMT1, NANA, NAP12, NAP1;4, NAPRT1, NAPRT2, NAR1, NAS2, NAS4, NAT7, NATA1, NBP35, NBR1, NCED2, NCED3, NCED4, NCED5, NCED9, NCRK,
NCS1, NDA1, NDA2, NDB1, NDB3, NdhN, NDL2, NDL3, NDP1, NDPK1, NDPK2, NDT1, NDT2, NEET, NEF1, NEK4, NEK5, Nek7, NET2D, NET3A, NF-YA2, NF-YA6, NF-YA7, NF-YA8, NF-YA9,
NF-YB1, NF-YB10, NF-YB11, NF-YB13, NF-YB5, NF-YB7, NF-YC12, NF-YC6, NF-YC8, NFC5, NFD3, NFS1, NFU1, NFU3, NFU5, NFXL2, NGA1, NGA2, NGA4, NHD2, NHO1, NHX1, NHX2, NHX3, NHX4,
NHX5, NHX6, NIA2, NiaP, NIG1, NIK1, NIK2, NIK3, NIMIN1, NINJA, NIP1, NIP1;2, NIP2, NIP4;2, NIP5;1, NIT1, NKS1, NLM1, NLP1, NLP7, NMNAT, NMT2, NOA1, NOF1, NOGC1,
NOL, NOXY2, NP2, NPC4, NPG1, NPH3, NPQ7, NPR3, NPSN12, NPSN13, NPY2, NPY3, NPY4, NQR, NRAMP4, NRAMP6, NRB4, NRP2, NRPA1, NRPA2, NRPB1, NRPB10, NRPB11, NRPB2, NRPB4,
NRPC1, NRPC2, NRPD1A, NRPD2A, NRPD4, NRPE5, NRT1.1, NRT1.5, NRT1.7, NRT1:2, NRT2.2, NRT2.3, NRT2.5, NS2, NSF, NSH4, NSH5, NSP4, NST-K1, NST1, NTMC2T4, NTT, NTT1, NUA, NUB1,
NUDT11, NUDT16, NUDT17, NUDT20, NUDT4, NUDT5, NUDT7, NUDT8, NUDX13, NUDX14, NVL, OBE1, OBF5, OBP2, OBP3, OCP3, OCT6, OEP37, OFP12, OFP13, OFP15, OFP16, OFP5, OFP7, OFP8,
OHP, OHP2, OLEO3, OLEO4, OLI2, OPR3, OPS, OPT1, OPT2, OPT5, ORC5, ORC6, ORG1, ORG4, ORP2A, ORP2B, ORP4C, ORS1, OS9, OTC, OTP43, OTP81, OTP82, OVA9, OWL1,
OXA1, OXP1, OZF2, OZS1, P1R1, p24beta2, P4H13, P4H2, P58IPK, P5CS1, PA2, PA200, PAA1, PAA2, PAB4, PAB6, PAD3, PAD4, PAE2, PAF1, PAH1, PAKRP1, PAL2, PAL4, PAM68,
PANK2, PAO3, PAP1, PAP11, PAP14, PAP17, PAP19, PAP2, PAP21, PAP28, PAP29, PAP3, PAP7, PAP8, PAP85, PARG2, PARP1, PARP2, PAS1, PATL1, PBA1, PBB1, PBCP, PBE1, PBG1,
PBL1, pBRP2, PBS3, PC-MYB1, PCB2, PCK1, PCL1, PCR1, PDCB1, PDCB4, PDCB5, PDE320, PDE337, PDF1.2, PDF1.2b, PDF1.2c, PDF1.5, PDF2, PDF2.1, PDF2.5, PDIL1-3, PDIL5-3, PDK, PDK1, PDLP1,
PDLP2, PDLP7, PDLP8, PDS3, PDX1.2, PE11, pEARLI4, PECT1, PEL3, PEN1, PEN2, PEN3, PEPC1, PEPKR1, PEPKR2, PEPR1, PEPR2, PER4, PERK1, PERK11, PERK12, PERK13, PERK15, PERK9, PES1,
PES2, PETC, PEX10, PEX11D, PEX12, PEX19-2, PEX4, PFA-DSP1, PFA-DSP2, PFA-DSP4, PFA-DSP5, PFD1, PFD3, PFD5, PFK1, PFK4, PFK7, PFL, PFT1, PG1, PG2, PGAZAT, PGL1, PGL34, PGL5,
PGLP2, PGM2, PGM3, PGN, PGP1, PGR3, PGR7, PGSIP5, PGSIP8, PHB2, PHB3, PHB4, PHB7, PHE1, PHL1, PHO1, PHO1;H1, PHOS32, PHOT1, PHOT2, Phox1, Phox3, Phox4, PHP, PHR1,
PHR2, PHS1, PHT1;1, PHT1;2, PHT1;3, PHT1;4, PHT1;5, PHT1;8, PHT2;1, PHT3;2, PHT3;3, PHT4;2, PHYA, PHYC, PI, PI4K GAMMA 4, PID2, PIF3, PIF4, PIL2, PIL5, PIN1, PIN3, PIN5, PIN6,
PIN7, PIP1;4, PIP1B, PIP1C, PIP2;4, PIP2;8, PIP2A, PIP2B, PIP2E, PIP5K1, PIP5K3, PIPK11, PIR121, PIRL4, PIS2, PKDM7D, PKP-ALPHA, PKP-BETA1, PKp3, PKR2, PKS1, PKT3, PLA-I{beta]2, PLA2-BETA, PLA2A,
PLAT3, PLC1, PLC9, PLDALPHA3, PLDBETA1, PLDEPSILON, PLL2, PLL4, PLP1, PLP4, PLP6, PLPB, Plsp2A, PLT1, PLT2, PMAT1, PMAT2, PMD2, PMDH2, PME1, PME44, PMEAMT, PMH1, PMSR4, PMT1,
PMT2, PNC2, PnsB1, PnsB4, PnsB5, PnsL1, POK1, POK2, POL, Pol{lambda}, POM1, POP2, POR C, PP2-A11, PP2-A12, PP2-A13, PP2-A14, PP2-A15, PP2-A2, PP2-A3, PP2-A4, PP2-A7, PP2-A8, PP2-B1, PP2-B6,
PP2-B7, PP2A, PP2A-1, PP2A-3, PP2AA2, PP2C52, PP2C74, PP2CA, PPa2, PPa3, PPa6, PPC2, PPC4, PPDK, PPH, PPI1, pPLAIIIbeta, PPOX, PPX2, PR-1-LIKE, PR1, PR5, PRA1.F1, PRA1.G2, PRB1,
PRE1, PREP2, PRF1, PRF5, PRH75, PRHA, PRIN2, PRK1, PRL1, PRMT3, PRMT4B, PRMT6, PRN, PROPEP3, PROPEP4, PROT1, PRP2, PRP39-2, PRP4, PRP40A, PRPL35, PRPS20, PRR1, PRR2, PRS,
PRS2, PRT1, Prx37, PRXIIF, PRXR1, PSAD-1, PSAH-1, PSB29, PSBP-1, PSBP-2, PSBY, PSD, PSD2, PSD3, PSEUDOSRKA, PSF1, PSF2, PSK2, PSK4, PSK6, PSKR1, PSL4, PSRP6, PSS1, PSY1R,
PTAC13, PTAC16, PTAC18, PTB1, PTB2, PTEN1, PTF1, PTI1-4, PTM, PTR3, PTR4, PTR5, PUB12, PUB14, PUB15, PUB22, PUB23, PUB24, PUB25, PUB26, PUB29, PUB43, PUB8, PUCHI, PUM10,
PUM11, PUM13, PUM17, PUM2, PUM20, PUM23, PUM3, PUM4, PUM5, PUM6, PUM7, PUM8, PUM9, PUP11, PUP2, PUP3, PUP4, PUP6, PUR4, PUR5, PUT4, PUX2, PUX5, PWD, PXMT1,
PXY, PYD2, PYD4, PYE, PYK10, PYL1, PYL10, PYL2, PYL4, PYL6, PYR1, PYR6, QC, QQS, QQT2, QRT2, QS, QSOX1, QUA3, QUL1, QUL2, QWRF4, QWRF9, RAB18, RAB7A,
RAB8C, RABA1g, RABA1i, RABA4B, RABA4C, RABA5a, RABA5E, RABA6b, RABB1a, RABG1, RABG3A, RABG3c, RABH1d, RABH1e, RAC10, RAC6, RAD4, RAD5, RAD51C, RAD52-1, RAD52-2, RAD9, RAE1, RALFL10, RALFL14,
RALFL24, RALFL27, RALFL28, RALFL30, RALFL31, RALFL6, RAN1, RAN2, RAP, RAP2.1, RAP2.10, RAP2.11, RAP2.2, RAP2.4, RAP2.6, Rap2.6L, RAP2.7, RAP2.9, RAPTOR1, RARE1, RAT5, RAV2, RBK2, RBL, RBL12,
RBL2, RBL3, RBL7, RBOH F, RBOHB, RBOHD, RBP-DR1, RBP1, RBP45A, RBP47A, RBP47C, RCAR1, RCAR3, RCD1, RCE1, RCF3, RCK, RCY1, RD19, RD2, RD21A, RD22, RD26, RECA2, RECQ4B,
RECQI1, RecQl3, RECQSIM, REM1, REM22, REN1, REP, RER1, REV, REV3, RFC3, RFI2, RGA1, RGD3, RGE1, RGF1, RGF2, RGF5, RGF6, RGF8, RGF9, RGL1, RGL3, RGLG1, RGLG2,
RGP4, RGTA1, RH39, RHA1, RHA2A, RHA3A, RHD1, RHD3, RHD4, RHD6, RHS13, RHS14, RHS19, RIBA2, RIC10, RIC2, RIC5, RIF10, RIK, RIN13, RIN4, RIP2, RIP4, RIP5, RIPK,
RK1, RK2, RK3, RKD2, RKD3, RKD4, RKD5, RKF1, RKF2, RKL1, RL1, RL2, RL4, RL5, RL6, RLK, RLK1, RLK4, RLM3, RLP12, RLP18, RLP2, RLP20, RLP23, RLP24,
RLP29, RLP3, RLP30, RLP32, RLP33, RLP39, RLP4, RLP41, RLP43, RLP46, RLP50, RLP51, RLP53, RLP54, RLP55, RLP56, RLP6, RLP7, RLP9, RLT2, RMA1, RMA2, RMF, RNEE/G, RNL,
RNS1, ROC5, ROH1, ROP10, ROPGEF1, ROPGEF14, ROPGEF4, ROPGEF5, ROPGEF6, ROPGEF7, ROXY1, ROXY2, RP1, RPA70C, RPAC43, RPF1, RPF2, RPF3, RPL, RPL21C, RPL23AB, RPL34, RPL3P, RPN10, RPN13,
RPN1A, RPP27, RPP5, RPP8, RPS1, RPS10, RPS11-BETA, RPS13A, RPS14, RPS15A, rps15ab, rps15ae, RPS19, RPS28, RPS5B, RPS6, RPSAb, RPT1A, RPT2, RPT2b, RR1, RR12, RR13, RR20, RR21,
RR22, RR23, RR24, RR3, RR5, RRA1, RRA2, RRA3, RRC1, RRP41, RRTF1, RS31, RS31a, RS40, RSL1, RST1, RSW10, RSW3, RSY3, RTFL1, RTFL11, RTFL13, RTFL14, RTFL15, RTFL16,
RTFL18, RTFL19, RTFL2, RTFL20, RTFL21, RTFL4, RTFL8, RTL1, RTNLB13, RUL1, RUP2, RUS2, RUS3, RUS4, RUS6, RUXF, RVE1, RVE2, RVE8, RWA1, RWP1, RXF26, RXW8, SAB, SAC3A,
SAC3B, SAC51, SAC9, SAD1, SAD2, SADHU5-1, SADHU9-1, SAE2, SAG101, SAG24, SAG29, SAH7, SAHH2, SAMC1, SAP, SAP18, SAP7, SAR1, SAR2, SARA1A, SARD1, SARK, SAT32, SAUL1, SAUR15,
SAUR36, SAUR9, SBE2.2, SBP1, SBP3, SBT3.12, SBT4.12, SBTI1.1, SCA3, SCAB1, SCC3, SCD1, SCI1, SCL30, SCL30A, SCL8, SCO1, SCO2, scpl10, SCPL12, scpl18, scpl20, scpl22, scpl28, scpl29,
scpl3, scpl30, SCPL32, SCPL34, scpl35, scpl38, scpl42, SCPL43, SCPL45, scpl46, scpl48, SCPL9, SCR, SCRL17, SCRL18, SCRL19, SCRL20, SCRL21, SCRL23, SCRL5, SCRL7, SCRL8, SD1-13, SD2-5, SDD1,
SDE3, SDF2, SDG11, SDG14, SDG16, SDG2, SDG21, SDG25, SDG29, SDG4, SDH1-2, SDH2-1, SDH2-2, SDH2-3, SDH5, SDH7, SDHAF2, SDP6, SDR2, SDT, SEC, SEC14, SEC15A, SEC1B, SEC3A,
SEC5A, SEC61 BETA, SEC8, SEH, SEH1H, SEN1, SEOa, SEOR1, SEP1, SEP2, SEP3, SERAT2;1, SERK4, SERK5, SESA1, SESA2, SETH3, SETH5, SEU, SEX1, SEX4, SFGH, SFP1, SFP2, SFR2,
SGB1, SGF29a, SGR2, SGR5, SGS3, SGT, SHA1, SHD, SHH1, SHH2, SHM2, SHN3, SHOT1, SHP1, SHP2, SHS1, SHV2, SHV3, SIC, SIEL, SIG2, SIG4, SIGA, SIGC, SIM,
SIP1, SIP1;2, SIP2, SIP4, SIR, SIRANBP, SIRB, SIS3, SIZ1, SK 11, SK11, SK13, SK2, SK20, SK21, SK32, SK6, SK9, SKD1, SKIP16, SKIP5, SKP2A, sks10, sks12, sks14,
sks17, SKS2, sks3, sks4, SKS6, sks8, SKU5, SLAH1, SLAH4, SLD2, SLD5, SLG1, SLO1, SLO2, SLOMO, SLP2, SLY2, SMAP1, SMAP2, smB, SMC3, SMC6A, SMO1-2, SMP1, SMT2,
SMT3, SMZ, SNAP33, SNC4, SNF7.2, SNI1, SNL1, SNL2, SNL3, SNOR108, SNOR77, SNOR95, SnRK1.3, SNRK2.1, SNRK2.10, SNRK2.3, SNRK2.9, SNX1, SNZ, SOB3, SOB5, SON1, SOS1, SOS2, SOS3,
SOS4, SOS5, SOT7, SP1L4, SP1L5, SPA1, SPA2, SPC98, SPCH, SPDS2, SPDS3, SPH1, SPHK1, SPHK2, SPI, SPIK, SPL12, SPL15, SPL2, SPP, SPP1, SPPL2, SPPL4, SPPL5, SPS1,
SPS1F, SPS2F, SPT, SPX1, SQE2, SQE3, SQP1, SQP2, SQS2, SR1, SR34, SRC2, SRF2, SRF3, SRF4, SRF5, SRF7, SRF8, SRO4, SRS, SRS2, SRS3, SRS5, SRS6, SS1,
SS2, SS3, SS4, SSE1, SSL3, SSL4, SSP, SSP4, SSR16, ST2A, ST2B, ST4B, ST4C, STI, STK, STL2P, STM, STN7, STN8, STOP1, STP1, STP12, STP6, STRS2, STS,
STT3A, STV1, STY1, SUC1, SUC2, SUC6, SUC7, SUC9, SUE4, SULTR1;1, SULTR1;3, SULTR3;1, SULTR3;5, SULTR4;1, SUMM2, SUN2, SUP, SURF1, SUS1, SUS2, SUT2, SUT4, SUVH1, SUVH2, SUVH3,
SUVH6, SUVH7, SUVR1, SUVR4, SUVR5, SVB, SVL1, SVL3, SVL4, SVP, SVR3, SVR7, SWC2, SWEET1, SWEET10, SWEET11, SWEET14, SWEET17, SWEET2, SWEET3, SWEET4, SWEET6, SWEET7, SWEET8, SWEETIE,
SWI2, SWN, SWP, SYN4, SYNC3, SYP124, SYP131, SYP132, SYP43, SYP51, SYP52, SYTB, SYTC, SYTD, TAA1, TAC1, TADA, TAF11, TAF4, TAF4B, TAFII15, TAG1, TAO1, TAP38, TAP46,
TAS1A, TAS1C, TAT3, TAT7, TBL1, TBL10, TBL11, TBL13, TBL14, TBL16, TBL18, TBL2, TBL21, TBL26, TBL27, TBL33, TBL35, TBL36, TBL37, TBL38, TBL6, TBL7, TBL8, TBP1, TCP-1,
TCP10, TCP11, TCP12, TCP14, TCP16, TCP17, TCP2, TCP24, TCP5, TCP8, TCP9, TCX2, TDP1, TDR1, TED3, TED6, TEL1, TEM1, TERT, TES, TET17, TET4, TET5, TET6, TET7,
TET9, TFIIB, TGA3, TGA7, TGA9, TGG1, TGG2, TGG3, TGH, TH1, TH7, TH9, THAS1, THO1, THO5, THY-1, TI1, TIC, Tic20-I, Tic20-IV, TIC21, Tic32-IVa, TIC40, TIC55-II, Tic62,
TIFY7, TIL2, TIM17-1, TIM17-3, TIM23-2, TIM50, TIM9, TINY2, TIP1, TIP4;1, TIR1, TKL, TLL1, TLP-3, TLP1, TLP18.3, TLP7, TLP8, TLP9, TMAC2, TMN6, TMT1, TMT2, TNO1, tny,
TO2, TOC1, TOC120, TOC132, TOC159, TOC64-III, TOC64-V, TOE2, TOE3, TOM1, TOM20-1, TOM20-4, TON1A, TOP1BETA, TOP3A, TOPP7, TOR, TPD1, TPK2, TPK4, TPL, TPP2, TPPB, TPPD, TPPE,
TPPF, TPPG, TPPH, TPPJ, TPR15, TPR16, TPR3, TPR6, TPR7, TPR9, TPS04, TPS1, TPS10, TPS11, TPS13, TPS21, TPS3, TPS8, TPS9, TPX1, TPX2, TRA2, TRANS11, TRB3, TRFL10,
TRFL2, TRFL8, TRH1, TRM12, TRM13, TRM14, TRM15, TRM20, TRM21, TRM22, TRM25, TRM26, TRM27, TRM3, TRM33, TRM34, TRM4, TRM7, TRM8, TRN1, TRP1, TRX z, TRXF2, TRY, TRZ3,
TSC10B, TSD2, TSK, TT10, TT12, TT16, TT2, TT4, TT5, TT7, TT8, TTG1, TTG2, TTL1, TTL4, TTN1, TTN5, TTN7, TTN8, TUA1, TUA4, TUA6, TUB2, TUB4, TUB5,
TUB8, TUB9, Tudor2, TWN2, TXND9, ty2, TZP, U1-70K, U12, U1A, U2.7, U2A', U49.1, U60.1F, UBC12, UBC18, UBC19, UBC2, UBC22, UBC26, UBC27, UBC30, UBC32, UBC36, UBC9,
UBP10, UBP11, UBP12, UBP13, UBP14, UBP16, UBP18, UBP1A, UBP20, UBP21, UBP22, UBP23, UBP25, UBP26, UBP5, UBP9, UBQ1, UBQ10, UBQ3, UBQ8, UBQ9, UCC2, UCH1, UCH2, UCL1,
UCN, UCNL, UCP5, UDG4, UEV1D-4, UFD1, UGD1, UGD2, UGE1, UGE3, UGP1, UGP3, UGT71B5, UGT72B3, UGT72E1, UGT72E2, UGT72E3, UGT73B3, UGT73B5, UGT73C6, UGT73D1, UGT74F2, UGT75B1, UGT75B2, UGT76B1,
UGT76E1, UGT76E11, UGT80B1, UGT84A2, UGT84A3, UGT84A4, UGT85A1, UGT88A1, UK/UPRT1, UKL3, ULI3, ULP1D, ULT1, ULT2, UMAMIT10, UMAMIT14, UMAMIT17, UMAMIT21, UMAMIT22, UMAMIT24, UMAMIT25, UMAMIT30, UMAMIT31, UMAMIT32, UMAMIT33,
UMAMIT35, UMAMIT4, UMAMIT40, UMAMIT41, UMAMIT43-psi, UMAMIT45, UMAMIT46, UMAMIT6, UNE14, UNE15, UNE16, UNE2, UNE4, UNE6, UPB1, UPI, UPL1, UPS5, URE, URH1, URH2, UTR1, UTR2, UTR3, UTR5,
UVH1, UVH3, UVH6, UVR8, UXS4, UXS5, VAD1, VAL3, VAMP712, VAMP721, VAMP723, VAMP725, VAMP727, VAT1, VCL1, VDAC1, VDAC3, VDAC4, VEL1, VEL2, VEL3, VFB2, VGT1, VHA-A1, VIIIA,
VIK, VIM1, VIM5, VIP2, VIP4, VLN2, VLN4, VND7, VOZ1, VPS2.3, VPS24.1, VPS24.2, VPS26A, VPS28-1, VPS35A, VPS35B, VPS41, VPS60.1, VRN1, VSP1, VSP2, VSR1, VSR2, VSR3, VSR6,
VTC4, VTC5, VTI1B, WAG2, WAKL1, WAKL4, WAKL6, WAT1, WAVE5, WAVH1, WAVH2, WDL1, WIH1, WIN2, WIP2, WIT1, WLIM1, WNK1, WNK2, WOL, WOX1, WOX11, WOX12, WOX13, WOX2,
WOX4, WOX8, WRI1, WRI4, WRKY12, WRKY13, WRKY18, WRKY20, WRKY21, WRKY24, WRKY27, WRKY28, WRKY29, WRKY3, WRKY30, WRKY33, WRKY35, WRKY38, WRKY39, WRKY40, WRKY47, WRKY49, WRKY51, WRKY53, WRKY54,
WRKY55, WRKY57, WRKY60, WRKY61, WRKY62, WRKY65, WRKY69, WRKY71, WRKY8, WSD1, WSIP2, WTF9, XBAT31, XBAT32, XDH2, XEG113, XERICO, XI-I, XIA, XIB, XID, XIE, XIK, XK-1, XLG1,
XLG3, XPB1, XPL1, XPO1A, XRCC2, XRN4, XT2, XTH10, XTH11, XTH12, XTH13, XTH15, XTH17, XTH18, XTH24, XTH28, XTH29, XTH3, XTH30, XTH31, XTH32, XTH33, XTH7, XTH9, XXT3,
XXT4, XYL1, XYL4, XYP2, YAB5, YAO, YCF37, YDA, YLMG2, YLS5, YSL3, YSL5, YSL7, YSL8, YUC10, YUC11, YUC2, YUC3, YUC5, YUC6, YUC8, YY1, ZCF37, ZEU1, ZF14,
ZF2, ZF3, ZFHD1, ZFN2, ZFP1, ZFP11, ZFP2, ZFP3, ZFP4, ZFP7, ZFP8, ZIFL1, ZIGA4, ZIP12, ZIP2, ZIP4, ZIP5, ZIP6, ZML1, ZW18, ZW2, ZW9
